GATA4
Homo sapiens, miEAA, NPInter mature

microRNAs (8):
hsa-miR-1248 hsa-miR-1911-3p hsa-miR-219a-1-3p hsa-miR-3198 hsa-miR-4309 hsa-miR-496 hsa-miR-516b-3p hsa-miR-877-3p
